# interleukin-4 receptor binding

Organism: Rattus norvegicus
Source: Gene Ontology annotations
Aspect: molecular function
Evidence codes: IEA electronic annotation; ISO sequence orthology; ISS sequence or structural similarity

Binding to an interleukin-4 receptor.

Genes annotated directly (3):
- Il4 (interleukin 4): enables, IEA
- Cd300lf (Cd300 molecule-like family member F): enables, ISS; ISO
- Pibf1 (progesterone immunomodulatory binding factor 1): enables, IEA; ISO

Identifier: GO:0005136
Parent terms: is a cytokine receptor binding; is a growth factor receptor binding
